Organism: Mus musculus
Source: Gene Ontology annotations
Aspect: biological process
Evidence codes: IBA biological aspect of ancestor; IEA electronic annotation; IMP mutant phenotype; ISO sequence orthology; ISS sequence or structural similarity

Genes annotated directly (5):
- Atg7 (autophagy related 7): acts upstream of or within, IMP PMID:15866887
- Tpp2 (tripeptidyl peptidase II): involved in, ISO
- Tmem44 (transmembrane protein 44): involved in, IBA
- Slc66a1 (solute carrier family 66 member 1): involved in, ISS; IBA; ISO; IEA
- Slc38a3 (solute carrier family 38, member 3): involved in, IMP PMID:26490457

Further genes annotated to more specific terms (10):
Acacb Fmr1 Gls Grm2 Kctd7 Nags Nr1h4 Slc1a1 Slc25a12 Slc7a11

GO term: intracellular amino acid homeostasis
A homeostatic process involved in the maintenance of a steady state level of amino acids within a cell.
Identifier: GO:0080144
Synonyms: cellular amino acid homeostasis
Parent terms: is a intracellular chemical homeostasis
Child terms with annotated genes: intracellular aspartate homeostasis (1); intracellular glutamate homeostasis (10)
